# anterior segment dysgenesis 1

Organism: Caenorhabditis elegans
Source: Alliance of Genome Resources disease annotations
Evidence codes: IEA electronic annotation

An anterior segment dysgenesis that has material basis in heterozygous mutation in the PITX3 gene on chromosome 10q24.

Associated genes (1):
- unc-30 (Homeobox domain-containing protein;Homeobox protein unc-30): implicated via orthology, IEA based on PITX3 (Hsa)

Identifier: DOID:0080606
Synonyms: ANTERIOR SEGMENT DYSGENESIS 1, MULTIPLE SUBTYPES; ASGD1
Parent terms: is a autosomal dominant disease; is a anterior segment dysgenesis
